# Cpr cuticle protein family (CPR)

Organism: Drosophila melanogaster
Source: FlyBase gene groups

Members (103):
- Acp65Aa (Adult cuticle protein 65Aa)
- Ccp84Aa (Ccp84Aa)
- Ccp84Ab (Ccp84Ab)
- Ccp84Ac (Ccp84Ac)
- Ccp84Ad (Ccp84Ad)
- Ccp84Ae (Ccp84Ae)
- Ccp84Af (Ccp84Af)
- Ccp84Ag (Ccp84Ag)
- CG13670 (uncharacterized protein)
- CG34461 (uncharacterized protein)
- CG34462 (uncharacterized protein)
- CG42367 (uncharacterized protein)
- Cpr100A (Cuticular protein 100A)
- Cpr11A (Cuticular protein 11A)
- Cpr11B (Cuticular protein 11B)
- Cpr12A (Cuticular protein 12A)
- Cpr23B (Cuticular protein 23B)
- Cpr30B (Cuticular protein 30B)
- Cpr30F (Cuticular protein 30F)
- Cpr31A (Cuticular protein 31A)
- Cpr35B (Cuticular protein 35B)
- Cpr47Ea (Cuticular protein 47Ea)
- Cpr47Eb (Cuticular protein 47Eb)
- Cpr47Ec (Cuticular protein 47Ec)
- Cpr47Ed (Cuticular protein 47Ed)
- Cpr47Ee (Cuticular protein 47Ee)
- Cpr47Ef (Cuticular protein 47Ef)
- Cpr47Eg (Cuticular protein 47Eg)
- Cpr49Aa (Cuticular protein 49Aa)
- Cpr49Ab (Cuticular protein 49Ab)
- Cpr49Ac (Cuticular protein 49Ac)
- Cpr49Ad (Cuticular protein 49Ad)
- Cpr49Ae (Cuticular protein 49Ae)
- Cpr49Af (Cuticular protein 49Af)
- Cpr49Ag (Cuticular protein 49Ag)
- Cpr49Ah (Cuticular protein 49Ah)
- Cpr50Ca (Cuticular protein 50Ca)
- Cpr50Cb (Cuticular protein 50Cb)
- Cpr51A (Cuticular protein 51A)
- Cpr56F (Cuticular protein 56F)
- Cpr57A (Cuticular protein 57A)
- Cpr5C (Cuticular protein 5C)
- Cpr60D (Cuticular protein 60D)
- Cpr62Ba (Cuticular protein 62Ba)
- Cpr62Bb (Cuticular protein 62Bb)
- Cpr62Bc (Cuticular protein 62Bc)
- Cpr64Aa (Cuticular protein 64Aa)
- Cpr64Ab (Cuticular protein 64Ab)
- Cpr64Ac (Cuticular protein 64Ac)
- Cpr64Ad (Cuticular protein 64Ad)
- Cpr65Au (Cuticular protein 65Au)
- Cpr65Av (Cuticular protein 65Av)
- Cpr65Aw (Cuticular protein 65Aw)
- Cpr65Ax1 (Cuticular protein 65Ax1)
- Cpr65Ax2 (Cuticular protein 65Ax2)
- Cpr65Ay (Cuticular protein 65Ay)
- Cpr65Az (Cuticular protein 65Az)
- Cpr65Ea (Cuticular protein 65Ea)
- Cpr65Eb (Cuticular protein 65Eb)
- Cpr65Ec (Cuticular protein 65Ec)
- Cpr66Cb (Cuticular protein 66Cb)
- Cpr66D (Cuticular protein 66D)
- Cpr67B (Cuticular protein 67B)
- Cpr67Fa1 (Cuticular protein 67Fa1)
- Cpr67Fa2 (Cuticular protein 67Fa2)
- Cpr67Fb (Cuticular protein 67Fb)
- Cpr72Ea (Cuticular protein 72Ea)
- Cpr72Eb (Cuticular protein 72Eb)
- Cpr72Ec (Cuticular protein 72Ec)
- Cpr73D (Cuticular protein 73D)
- Cpr76Ba (Cuticular protein 76Ba)
- Cpr76Bb (Cuticular protein 76Bb)
- Cpr76Bc (Cuticular protein 76Bc)
- Cpr76Bd (Cuticular protein 76Bd)
- Cpr78Ca (Cuticular protein 78Ca)
- Cpr78Cb (Cuticular protein 78Cb)
- Cpr78Cc (Cuticular protein 78Cc)
- Cpr78E (Cuticular protein 78E)
- Cpr92A (Cuticular protein 92A)
- Cpr92F (Cuticular protein 92F)
- Cpr97Ea (Cuticular protein 97Ea)
- Cpr97Eb (Cuticular protein 97Eb)
- Crys (Crystallin)
- Edg78E (Ecdysone-dependent gene 78E)
- Edg84A (Ecdysone-dependent gene 84A)
- l(3)mbn (lethal (3) malignant blood neoplasm)
- Lcp1 (Larval cuticle protein 1)
- Lcp2 (Larval cuticle protein 2)
- Lcp3 (Larval cuticle protein 3)
- Lcp4 (Larval cuticle protein 4)
- Lcp65Aa (Lcp65Aa)
- Lcp65Ab1 (Lcp65Ab1)
- Lcp65Ab2 (Lcp65Ab2)
- Lcp65Ac (Lcp65Ac)
- Lcp65Ad (Lcp65Ad)
- Lcp65Ae (Lcp65Ae)
- Lcp65Af (Lcp65Af)
- Lcp65Ag1 (Lcp65Ag1)
- Lcp65Ag2 (Lcp65Ag2)
- Lcp65Ag3 (Larval cuticle protein)
- Lcp9 (Larval cuticle protein 9)
- Pcp (Pupal cuticle protein)
- resilin (resilin)

Identifier: FBgg0001176
Parent terms: subgroup of Cuticle protein families (CP)
